Organism: Homo sapiens
Source: ChEA3 tissue library, pancreas
Content: genes co-expressed with the factor in samples of this tissue

Co-expressed genes (300):
UGT2A2 GALP FRMPD2B CRYBA4 CRIPTOP1 LL22NC03-75A1.9 IGHD3-9 OR5T3 RP11-73B8.3 RP11-517A5.6 OR6C3 TRDJ2 TRAJ24 RP11-2A1.1 RPL5P16 MAGEB16 PAXBP1P1 RP11-350E12.6 OR10Z1 TCHHL1 IGLV3-13 REXO1L12P BRWD1P3 MVB12B HMGB3P21
DCAF8L1 RP11-432M8.13 TET1P1 CTD-2060C23.1 OR52E7P RPL12P5 IGKV2D-30 AC009065.1 RP11-8H2.1 KRTAP3-3 RP11-312A15.3 RBM22P13 OR5AK4P RP11-64B16.2 RP5-908D6.1 DDX43P1 RP11-321E2.7 RP11-18O15.1 RP11-81M19.3 RP11-583F24.7 GAGE12E TRAV36DV7 GIMAP3P PSAT1P3 TRAV8-3
RP11-346E8.1 IGHV4-28 TRIM51FP CTD-2410N18.5 TRAV41 IGKJ3 TRIM42 RP11-321E2.8 OR51B6 TRBV1 PROC RP11-402P6.15 TRAV6 RSU1P3 SDR9C7 TRBV4-2 CA5AP1 ZNF705A TLCD4 IRX1 IRX1P1 LINC00266-2P FGF11 LMX1B CIMIP2B
NLRP14 SKA2P1 DUX4L9 PPP6R2P1 TRPC3 DUX4L27 ITIH1 SLC34A3 CASKIN1 CEACAMP3 ANKRD66 MAGEA4 CERS1 SPRR2B PCOTH RNF224 HOXA4 KIR3DL2 KIF17 CFAP77 PRSS37 SERPINF2 NF1P4 HS3ST4 CNGA4
GHRL PNMA3 AC010492.4 WASF4P FBXO36P1 ETV3L SYN3 TAS2R6P SOCS2P2 CRYBB1 RP11-820K3.4 NPHP3-ACAD11 IGKV2-29 IGKJ1 AQP10 IGDCC3 RPRM IGFBP2 RP11-458D21.5 GALNT16 CLIC5 FAM171A2 RPRML ARID3A LLGL1
GPBAR1 RP11-1281K21.1 IFNG GSTA3 LRCH2 AC004006.2 CTD-2313D3.1 ARX DCANP1 LHFPL1 NRXN3 TMEM185AP1 HOXA1 RP11-100G15.7 USP12PX UBTFL8 CHGA MAP3K19 IGKV1D-27 TPRX1 PSMC1P12 RYR1 ANKRD53 CTD-2054N24.1 AC098824.6
LMX1A CRISPLD1 VTN C2orf69P3 GATA4 IGKV2D-28 TRAV26-1 NEUROG2 NME8 RP11-433A19.2 BCAM FAM216B CSAG3 CLEC12B CRABP1 PLCL1 SOX1 NPHS2 CBARP NEUROD4 SIGLEC22P NIPSNAP1 PPP2R3B DCDC2C LY6H
CCDC154 ARHGAP42P2 NHLRC4 MAF CTXN1 ZMYM3 LCN9 MS4A15 FEV CACNA1I RNF208 HES1 SYNPR OR2I1 CTD-2587H24.4 TRAV9-2 DRC1 AKAP14 CYP26C1 ASXL1 CALCR GLYATL3 WDR38 PAQR9 RCOR2
HABP2 AC079248.1 ARID3B AC096582.8 RP3-400B16.2 RP5-961K14.1 ELFN1 JPH3 RAD1P2 CIMAP3 ALG1L8P ISX UBD LRAT PIM2 BTBD6P1 BHLHE23 TMEM178A FAM181B FOXA2 YPEL4 CLIC6 AC018755.18 CD177 SLC17A8
EPX C2CD4C BRSK2 RP1-34B20.4 FRZB NR2F6 TRAV13-2 FIGNL2 ZNF815P OR11H7 CHRNA9 FAM181A CYP26B1 OR14A16 GPR50 FOXJ1 HIC2 BTG2 SOX12 AC104131.1 TRGC1 FANCD2P2 MYCL AL034550.1 SMTNL2
TRBV14 QPRT CYSRT1 CFAP126 CADM4 CYP4F27P BMP3 PCDHGB4 C1QL2 UCP2 RPL7P42 CAMKV AF196972.3 KCNH6 PRM1 FUT7 DDC DMRT3 LRRC73 CDHR3 RP11-364B14.3 TENT5B EPHA6 GFRA1 OR5AW1P
GOLGA8O FGD1 GOLGA2P10 PGM5P4 NR5A1 SOX3 TEX26 KDM2B DDN SYN2 PBX2 LL22NC03-24A12.9 ZNF736P9Y NHLH1 SBK1 MKRN4P PFKFB4 IGF2 GRIN3B DUSP15 THAP12P1 RP11-212D19.4 HOXC4 RAP2C RP11-369J21.13

Transcription factor: HELT (helt bHLH transcription factor)
